# Lung - Endothelial cells (cell type enriched in tissue)

Organism: Homo sapiens
Source: Human Protein Atlas

Genes (71):
- FYN (FYN proto-oncogene, Src family tyrosine kinase)
- YES1 (YES proto-oncogene 1, Src family tyrosine kinase)
- KLHL5 (kelch like family member 5)
- DCHS1 (dachsous cadherin-related 1)
- INPP1 (inositol polyphosphate-1-phosphatase)
- ADGRL2 (adhesion G protein-coupled receptor L2)
- PRCC (proline rich mitotic checkpoint control factor)
- GRPEL2 (GrpE like 2, mitochondrial)
- TNFAIP1 (TNF alpha induced protein 1)
- ESAM (endothelial cell adhesion molecule)
- PLEKHG1 (pleckstrin homology and RhoGEF domain containing G1)
- EFNB2 (ephrin B2)
- RIPOR1 (RHO family interacting cell polarization regulator 1)
- ZNF792 (zinc finger protein 792)
- AFAP1L1 (actin filament associated protein 1 like 1)
- SH2B3 (SH2B adaptor protein 3)
- BMPR2 (bone morphogenetic protein receptor type 2)
- CPNE8 (copine 8)
- CDH5 (cadherin 5)
- ACTR1A (actin related protein 1A)
- CTTNBP2NL (CTTNBP2 N-terminal like)
- TEK (TEK receptor tyrosine kinase)
- DNAJC18 (DnaJ heat shock protein family (Hsp40) member C18)
- GIMAP8 (GTPase, IMAP family member 8)
- PCDH17 (protocadherin 17)
- NOVA2 (NOVA alternative splicing regulator 2)
- TMEM184B (transmembrane protein 184B)
- ERG (ETS transcription factor ERG)
- ARHGEF10 (Rho guanine nucleotide exchange factor 10)
- RASAL2 (RAS protein activator like 2)
- RALA (RAS like proto-oncogene A)
- RAB5A (RAB5A, member RAS oncogene family)
- TAL1 (TAL bHLH transcription factor 1, erythroid differentiation factor)
- GNB1 (G protein subunit beta 1)
- WWTR1 (WW domain containing transcription regulator 1)
- RBM17 (RNA binding motif protein 17)
- FRMD8 (FERM domain containing 8)
- PRKCE (protein kinase C epsilon)
- NEDD4 (NEDD4 E3 ubiquitin protein ligase)
- CASKIN2 (CASK interacting protein 2)
- GNAI2 (G protein subunit alpha i2)
- ECSCR (endothelial cell surface expressed chemotaxis and apoptosis regulator)
- PTTG1IP (PTTG1 interacting protein)
- SLK (STE20 like kinase)
- ARHGEF12 (Rho guanine nucleotide exchange factor 12)
- ROBO4 (roundabout guidance receptor 4)
- LRRC8C (leucine rich repeat containing 8 VRAC subunit C)
- GIT1 (GIT ArfGAP 1)
- PALD1 (phosphatase domain containing paladin 1)
- ECE1 (endothelin converting enzyme 1)
- PALM2AKAP2 (PALM2 and AKAP2 fusion)
- SHROOM4 (shroom family member 4)
- PECAM1 (platelet and endothelial cell adhesion molecule 1)
- RAPGEF5 (Rap guanine nucleotide exchange factor 5)
- ICAM2 (intercellular adhesion molecule 2)
- STOM (stomatin)
- S1PR1 (sphingosine-1-phosphate receptor 1)
- PXDN (peroxidasin)
- CALCRL (calcitonin receptor like receptor)
- LUZP1 (leucine zipper protein 1)
- SASH1 (SAM and SH3 domain containing 1)
- RBMS2 (RNA binding motif single stranded interacting protein 2)
- MMRN2 (multimerin 2)
- CD93 (CD93 molecule)
- AMOTL1 (angiomotin like 1)
- SPNS2 (SPNS lysolipid transporter 2, sphingosine-1-phosphate)
- FLI1 (Fli-1 proto-oncogene, ETS transcription factor)
- PRKCH (protein kinase C eta)
- ARHGAP23 (Rho GTPase activating protein 23)
- RAPGEF4 (Rap guanine nucleotide exchange factor 4)
- HECW2 (HECT, C2 and WW domain containing E3 ubiquitin protein ligase 2)
